epigenetic programming in the zygotic pronuclei
Macaca mulatta, Gene Ontology annotations

The global programming of epigenetic modifications in the zygote following fertilization. The paternal genome undergoes active DNA demethylation before the first cell division, while the adjacent maternal genome is protected from this process.

Identifier: GO:0044725
Synonyms: chromatin reprogramming in the zygote
Parent terms: is a epigenetic programming of gene expression
Child terms with annotated genes: epigenetic programing of female pronucleus (3); epigenetic programing of male pronucleus (2)
Aspect: biological process
Evidence codes: IEA electronic annotation

Genes annotated directly: involved in, IEA (4):
- DDB1 (damage specific DNA binding protein 1)
- METTL23 (methyltransferase like 23)
- SUV39H1 (SUV39H1 histone lysine methyltransferase)
- SUV39H2 (SUV39H2 histone lysine methyltransferase)

Further genes annotated to more specific terms (5):
- COX14 (cytochrome c oxidase assembly factor COX14)
- DPPA3 (developmental pluripotency associated 3)
- STPG4 (sperm-tail PG-rich repeat containing 4)
- TET3 (tet methylcytosine dioxygenase 3)
- ZNF445 (zinc finger protein 445)
